Gene set: Wnt signaling pathway (GO:0016055)
Species: Caenorhabditis elegans
Database: WormEnrichr library GO Biological Process GeneRIF Predicted zscore
Set type: genes predicted for the term from their co-expression with genes already linked to it

Genes (200):
aat-3, afd-1, agr-1, ajm-1, alg-2, arrd-4, atf-6, B0228.6, baz-2, bed-2, bet-2, C05A9.2, C05D9.7, C05E11.3, C06A6.2, C06B8.7, C16H3.3, C35E7.5, C52B9.8, cam-1, cbp-1, cdc-14, cdc-25.2, cdh-3, cdh-4,
cdh-9, ced-11, ceh-20, ceh-27, ceh-58, ceh-6, cfz-2, chd-3, chd-7, chdp-1, cht-1, chts-1, citk-1, clec-78, cls-3, cnt-2, coh-1, col-121, crb-1, cst-1, cwn-1, cwn-2, daf-1, daf-19, ddr-1,
ddr-2, dex-1, dgn-1, din-1, dip-2, dlg-1, dpy-17, dpy-21, dpy-22, dpy-27, ebax-1, EEED8.15, efn-4, egl-27, egl-46, elks-1, elt-1, epc-1, epg-7, eya-1, F08G2.7, F13C5.2, F14B4.1, F20C5.6, F31A3.5,
F33E2.5, F46H5.4, F47G4.4, F52G3.1, F53B3.5, F58H1.5, F59C12.3, faxc-1, fbxc-51, flcn-1, fmi-1, fox-1, gei-4, gei-8, gldi-4, gogo-1, grdn-1, hbl-1, hmg-11, hmp-1, hmr-1, hpk-1, hst-3.2, ifa-3, igcm-2,
igcm-3, inso-1, inx-3, jac-1, jmjd-3.1, K01A2.3, K09F5.6, kal-1, lam-3, ldb-1, let-19, let-418, let-526, lgl-1, lin-17, lin-66, lrch-1, lron-11, mab-20, madd-2, magi-1, mbk-2, mec-8, mel-11, mig-10,
mig-15, mig-38, miz-1, mnp-1, myrf-2, nab-1, ncam-1, ncx-3, nhr-25, nlr-1, nsy-1, osg-1, pbrm-1, pha-4, pkn-1, plx-2, pqn-41, pqn-65, pqn-80, ptp-3, ptr-25, ptrn-1, pxd-1, R02D5.1, R03H10.2,
R09E10.5, rabr-1, rga-2, rig-1, sax-3, scd-1, sdn-1, set-16, set-19, skr-21, sor-1, spat-3, spc-1, src-1, sto-1, sup-26, sup-37, swsn-4, swsn-7, syd-2, syd-9, syg-1, syg-2, T09B4.5, T26C12.3,
tam-1, tbx-2, ten-1, toca-1, tol-1, tsp-17, tsp-21, ttx-1, ttyh-1, unc-5, unc-70, unc-84, vab-1, vab-15, vab-3, W03G11.4, W04A8.4, Y49A10A.2, Y64G10A.7, zag-1, zfp-1, zig-10, ZK287.1, ZK512.1, ztf-6
